regionalization
Rattus norvegicus, Gene Ontology annotations

The pattern specification process that results in the subdivision of an axis or axes in space to define an area or volume in which specific patterns of cell differentiation will take place or in which cells interpret a specific environment.

Identifier: GO:0003002
Parent terms: is a pattern specification process
Child terms with annotated genes: tripartite regional subdivision (18); ventral midline determination (1); anterior/posterior pattern specification (229); dorsal/ventral pattern formation (92); proximal/distal pattern formation (36); radial pattern formation (1); specification of animal organ identity (18); specification of animal organ position (3); formation of animal organ boundary (1); spinal cord patterning (21); neural tube patterning (41); midbrain-hindbrain boundary initiation (1); cerebral cortex regionalization (9); forebrain regionalization (27); telencephalon regionalization (16); segmentation (106); neural plate regionalization (5); left/right pattern formation (135); renal capsule specification (1); vertebrate eye-specific patterning (3)
Aspect: biological process
Further genes annotated only to more specific terms: 417
Evidence codes: IEA electronic annotation; ISO sequence orthology

Genes annotated directly (5):
- Cer1 (cerberus 1, DAN family BMP antagonist): involved in, IEA
- Pax6 (paired box 6): acts upstream of or within, ISO
- Wnt8a (Wnt family member 8A): acts upstream of or within, ISO
- Shh (sonic hedgehog signaling molecule): involved in, IEA
- Ihh (Indian hedgehog signaling molecule): involved in, IEA
